# p53 pathway feedback loops 2

Organism: Mus musculus
Source: PANTHER Pathway, Enrichment Map gene sets
Note: members projected from human orthologs

Genes (37):
- Akt1 (Akt serine/threonine kinase 1)
- Akt2 (Akt serine/threonine kinase 2)
- Akt3 (Akt serine/threonine kinase 3)
- Atm (ataxia telangiectasia mutated)
- Ccne1 (cyclin E1)
- Ccng1 (cyclin G1)
- Cdk2 (cyclin dependent kinase 2)
- Cdkn1a (cyclin dependent kinase inhibitor 1A)
- Ctnnb1 (catenin beta 1)
- Hras (Hras proto-oncogene, GTPase)
- Kras (Kras proto-oncogene, GTPase)
- Mapk11 (mitogen-activated protein kinase 11)
- Mapk12 (mitogen-activated protein kinase 12)
- Mapk13 (mitogen-activated protein kinase 13)
- Mapk14 (mitogen-activated protein kinase 14)
- Nras (Nras proto-oncogene, GTPase)
- Pdpk1 (3-phosphoinositide dependent protein kinase 1)
- Pik3c2a (phosphatidylinositol-4-phosphate 3-kinase catalytic subunit type 2 alpha)
- Pik3c2b (phosphatidylinositol-4-phosphate 3-kinase catalytic subunit type 2 beta)
- Pik3c2g (phosphatidylinositol-4-phosphate 3-kinase catalytic subunit type 2 gamma)
- Pik3c3 (phosphatidylinositol 3-kinase catalytic subunit type 3)
- Pik3ca (phosphatidylinositol-4,5-bisphosphate 3-kinase catalytic subunit alpha)
- Pik3cb (phosphatidylinositol-4,5-bisphosphate 3-kinase catalytic subunit beta)
- Pik3cd (phosphatidylinositol-4,5-bisphosphate 3-kinase catalytic subunit delta)
- Pik3r1 (phosphoinositide-3-kinase regulatory subunit 1)
- Pik3r2 (phosphoinositide-3-kinase regulatory subunit 2)
- Pik3r5 (phosphoinositide-3-kinase regulatory subunit 5)
- Ppp2ca (protein phosphatase 2 (formerly 2A), catalytic subunit, alpha isoform)
- Ppp2cb (protein phosphatase 2 (formerly 2A), catalytic subunit, beta isoform)
- Pten (phosphatase and tensin homolog)
- Rb1 (RB transcriptional corepressor 1)
- Rbl1 (RB transcriptional corepressor like 1)
- Siah1a (siah E3 ubiquitin protein ligase 1A)
- Tpte (transmembrane phosphatase with tensin homology)
- Trp53 (transformation related protein 53)
- Trp63 (transformation related protein 63)
- Trp73 (transformation related protein 73)

Identifier: P04398
